Organism: Rattus norvegicus
Source: miEAA, KEGG mature

microRNAs (32):
rno-let-7a-5p, rno-miR-1-3p, rno-miR-132-3p, rno-miR-139-5p, rno-miR-141-3p, rno-miR-144-3p, rno-miR-145-5p, rno-miR-146a-5p, rno-miR-152-3p, rno-miR-15b-5p, rno-miR-16-5p, rno-miR-200a-3p, rno-miR-206-3p, rno-miR-21-3p, rno-miR-21-5p, rno-miR-212-3p, rno-miR-216a-5p, rno-miR-26a-5p, rno-miR-26b-5p, rno-miR-290, rno-miR-29a-3p, rno-miR-30a-5p, rno-miR-30c-1-3p, rno-miR-320-3p, rno-miR-34a-5p,
rno-miR-350, rno-miR-351-3p, rno-miR-351-5p, rno-miR-378a-3p, rno-miR-384-5p, rno-miR-433-3p, rno-miR-98-5p

microRNA set: Autophagy - animal
